# Cholangiocarcinoma ORPHA:70567

Organism: Homo sapiens
Source: Enrichr library Orphanet Augmented 2021
Set type: genes associated with a disease
Resource: http://www.orphadata.org/

Genes (101):
- MYH14 (myosin heavy chain 14)
- GJB3 (gap junction protein beta 3)
- MLPH (melanophilin)
- FAT1 (FAT atypical cadherin 1)
- DSG2 (desmoglein 2)
- TTC39A (tetratricopeptide repeat domain 39A)
- EHF (ETS homologous factor)
- TOM1L1 (target of myb1 like 1 membrane trafficking protein)
- GRB7 (growth factor receptor bound protein 7)
- NCKAP1 (NCK associated protein 1)
- YAP1 (Yes1 associated transcriptional regulator)
- EPN3 (epsin 3)
- ARHGEF28 (Rho guanine nucleotide exchange factor 28)
- TANC1 (tetratricopeptide repeat, ankyrin repeat and coiled-coil containing 1)
- SHROOM3 (shroom family member 3)
- CDH1 (cadherin 1)
- ITGB6 (integrin subunit beta 6)
- FXYD3 (FXYD domain containing ion transport regulator 3)
- LRIG3 (leucine rich repeats and immunoglobulin like domains 3)
- RAB17 (RAB17, member RAS oncogene family)
- MARVELD3 (MARVEL domain containing 3)
- MAB21L4 (mab-21 like 4)
- PROM2 (prominin 2)
- AOPEP (aminopeptidase O (putative))
- ASS1 (argininosuccinate synthase 1)
- ARHGEF16 (Rho guanine nucleotide exchange factor 16)
- LAD1 (ladinin 1)
- TACC2 (transforming acidic coiled-coil containing protein 2)
- EPB41L4B (erythrocyte membrane protein band 4.1 like 4B)
- KIAA1217 (KIAA1217)
- ELF3 (E74 like ETS transcription factor 3)
- ESRP2 (epithelial splicing regulatory protein 2)
- ERBB3 (erb-b2 receptor tyrosine kinase 3)
- ANO1 (anoctamin 1)
- CHMP4C (charged multivesicular body protein 4C)
- NFIB (nuclear factor I B)
- CGN (cingulin)
- GRHL2 (grainyhead like transcription factor 2)
- KRT8 (keratin 8)
- S100A14 (S100 calcium binding protein A14)
- MYO5C (myosin VC)
- GPRC5C (G protein-coupled receptor class C group 5 member C)
- FAM110C (family with sequence similarity 110 member C)
- PTPN3 (protein tyrosine phosphatase non-receptor type 3)
- WWC1 (WW and C2 domain containing 1)
- GAREM1 (GRB2 associated regulator of MAPK1 subtype 1)
- EMP2 (epithelial membrane protein 2)
- TEAD1 (TEA domain transcription factor 1)
- SACK1B (scaffolding CK1 anchoring protein B)
- CLDN4 (claudin 4)
- OCLN (occludin)
- MYO5B (myosin VB)
- PATJ (PATJ crumbs cell polarity complex component)
- ESRP1 (epithelial splicing regulatory protein 1)
- NIPAL1 (NIPA like domain containing 1)
- ATP1B1 (ATPase Na+/K+ transporting subunit beta 1)
- CYP39A1 (cytochrome P450 family 39 subfamily A member 1)
- SH2D4A (SH2 domain containing 4A)
- TPD52L1 (TPD52 like 1)
- EGFR (epidermal growth factor receptor)
- IL22RA1 (interleukin 22 receptor subunit alpha 1)
- SH3D19 (SH3 domain containing 19)
- SLC44A3 (solute carrier family 44 member 3)
- MISP (mitotic spindle positioning)
- TMEM184A (transmembrane protein 184A)
- OVOL2 (ovo like zinc finger 2)
- RNF128 (ring finger protein 128)
- SYT7 (synaptotagmin 7)
- C11orf52 (chromosome 11 open reading frame 52)
- PPL (periplakin)
- MAL2 (mal, T cell differentiation protein 2)
- PLEKHH1 (pleckstrin homology, MyTH4 and FERM domain containing H1)
- AGR2 (anterior gradient 2, protein disulphide isomerase family member)
- PTPRF (protein tyrosine phosphatase receptor type F)
- PKP2 (plakophilin 2)
- FOXA1 (forkhead box A1)
- COBL (cordon-bleu WH2 repeat protein)
- SH3RF2 (SH3 domain containing ring finger 2)
- RIPK4 (receptor interacting serine/threonine kinase 4)
- MYORG (myogenesis regulating glycosidase)
- GPRC5A (G protein-coupled receptor class C group 5 member A)
- MARVELD2 (MARVEL domain containing 2)
- TJP1 (tight junction protein 1)
- PRSS8 (serine protease 8)
- MET (MET proto-oncogene, receptor tyrosine kinase)
- PKP3 (plakophilin 3)
- BAIAP2L1 (BAR/IMD domain containing adaptor protein 2 like 1)
- BTC (betacellulin)
- SLC7A2 (solute carrier family 7 member 2)
- THSD4 (thrombospondin type 1 domain containing 4)
- LAMA3 (laminin subunit alpha 3)
- ARFGEF3 (ARFGEF family member 3)
- LPIN3 (lipin 3)
- TRIM29 (tripartite motif containing 29)
- FHIP1A (FHF complex subunit HOOK interacting protein 1A)
- DSP (desmoplakin)
- CLDN12 (claudin 12)
- CDS1 (CDP-diacylglycerol synthase 1)
- TSPAN1 (tetraspanin 1)
- SOWAHB (sosondowah ankyrin repeat domain family member B)
- KIAA1671 (KIAA1671)
